Disease: chromosome 2p16.3 deletion syndrome
Species: Homo sapiens
Database: GenCC gene-disease validity submissions
Identifier: MONDO:0013696

Genes (1):
- NRXN1 (neurexin 1): strong (autosomal dominant, Labcorp Genetics (formerly Invitae)) PMID:20162629 PMID:22617343
